# viable branched, swollen, elongated, multinucleate vegetative cell

Organism: Schizosaccharomyces pombe
Source: PomBase single-locus phenotype annotations

A cell morphology phenotype observed in the vegetative growth phase of the life cycle in which a cell is viable, branched, has more than one nucleus, and has a larger volume and is longer, than normal. In a swollen cell, both length and diameter may be greater than normal, although the cell is only considered elongated if the length:diameter ratio is also greater than normal.

Genes whose perturbation gives this phenotype (1):
- act1 (actin): cps8-188 (amino_acid_mutation, Not assayed or wild type, microscopy) PMID:8774852

Further genes annotated to more specific terms (1):
pck1

Identifier: FYPO:0006167
Synonyms: viable branched, elongated, swollen, multinucleate vegetative cell; viable branched, swollen, elongated, multinucleate cell during vegetative growth
Parent terms: is a viable elongated multinucleate vegetative cell; is a viable swollen elongated vegetative cell; is a branched, swollen, elongated, multinucleate vegetative cell; is a viable branched, swollen vegetative cell
Child terms with annotated genes: viable branched, swollen, elongated, multinucleate, multiseptate vegetative cell (1)
